DLX3 (distal-less homeobox 3)
Homo sapiens, ChEA3 tissue library, retina

Content: genes co-expressed with the factor in samples of this tissue

Co-expressed genes (300):
S100A4, ANGPTL5, PDE1A, TRIM29, MBNL3, VAMP8, SERPINB5, ESRP2, RHOV, CLDN7, FA2H, COL4A6, SLPI, TINCR, GJB5, ELF3, FBLN1, EPGN, MSLN, ANXA8, SIK1, FZD10, AQP3, CFD, BEST2,
ERICH5, CPAMD8, EVPLL, MAGEA6, SCARA5, EPPK1, SLCO2A1, EN2, STAT5A, FOXN1, ANXA8L1, ASS1, POU2AF2, PKP3, PLAAT2, SLC6A14, B3GNT3, LAMC3, FOXD3, TMEM273, STEAP4, TBX1, ALDH1A1, LSP1, APCDD1,
RHOU, HOXA10, PITX2, AC016577.1, SCUBE1, AC009133.22, SLC12A3, CSGALNACT1, VIT, GDA, PTK6, PIGR, LGALS9B, LAMA1, GJB3, GJB4, GCOM1, SFTPC, ATP5MC1P6, PABPC4L, OTULINL, TNS4, PSCA, PRG4, HOXC11,
CFB, PTGES, BST2, SLC34A2, AC092570.1, RBBP8NL, MAGEB17, MISP, S100P, SYNPO2, EPS8L1, EEIG2, EMILIN2, RP11-736N17.9, AOC3, KRT3, HSD17B6, COMP, SVEP1, OPTC, TLX3, HOXA10-HOXA9, ALPP, SLC27A2, RP11-748H22.1,
RAP2CP1, AKAP8P1, GRP, PCSK9, ALPI, MRPS35P3, CT83, AC087762.1, THOC3, LUM, C11orf86, RP11-313M3.1, ALPG, KRT4, ALDH3A1, HOXA11, AOC2, PRSS21, PAGE1, MAGEB2, MAGEA3, HOXA13, ANP32BP2, CTC-295J13.3, RP11-470B22.1,
KCNK15, DIO3, RP3-406C18.1, MYH11, MAGEB6, RPS24P17, RP11-141C7.5, ISLR, GPHB5, OSBPL5, CCN5, RPL18P13, RP11-599B13.9, FAM3D, RP11-666O2.4, SPINK6, SCGB2A1, GJB6, PASD1, GPHA2, SLC25A24P1, UNC93A, RASSF5, TMEM45B, CH17-38B12.4,
DSG1, CEACAM5, FOXC1, CPS1, CH507-9B2.2, MSLNL, NPNT, KRT13, ANGPTL7, KLF5, H2AJ, TRAV28, F5, IGHV1OR15-4, RP11-361C13.1, ART1, MTND3P1, MAGEA9, GABRE, IL20RB, IRAG1, CYP1B1, TP63, RP11-423H2.1, DMRTB1,
RAPGEFL1, SLC43A3, KRT15, SSU72P6, AC006130.4, RASSF6, CXCL17, RNY4P13, RP11-471M2.4, KRT19, SOX17, EVPL, MSMB, SELP, MLANA, PTMAP4, GNE, HPDL, RERG, PNKDP1, CHRM3, SCNN1A, RP11-775A1.2, EIF1P4, KERA,
PRR23A, MAFB, DUSP9, CLCA4, CTB-55P19.1, GPR87, NPY4R2, RP11-762N20.1, CALML3, RP11-144G6.13, RPL37, RGS5, SSU72L4, RP11-263F14.3, SERPING1, DNMT3L, CTB-159G17.4, CH17-8C20.4, RGS2, HCG22, ASS1P1, RRM1, NECTIN4, APOBEC3A, RPL6P5,
HOXC13, ALPK2, TNFSF10, SAMD9, CEACAM6, RASIP1, DUSP5P1, ATP2A3, STAT5B, HOXC10, MCRIP2P1, ENPP7, RP11-718M20.5, HS3ST2, PAX3, PITX3, COQ8A, DUOX2, DMRTA2, RP1-4G17.5, CDC50B, PPP1R12B, TPT1P12, H2AC19, GRHL3,
TSPAN1, SYT8, FBP1, CTD-2139B15.1, IFITM1, FGL1, PIGA, FOXE3, AC007326.1, HS6ST2, IGLV7-35, ADH7, VN1R28P, ATP6V1C2, GAL, IGFBP2, TESC, C19orf33, LY6K, ABCC2, CAPNS2, STUM, ETNPPL, FAM20A, OSR2,
H3C13, RNF182, H3C15, H3C14, KRT12, SACK1A, SMIM2, IVNS1ABP, HSPA7, DPT, OAS1, RP11-589M2.1, LYPD3, KB-1410C5.4, RP11-460N20.3, EN1, RP1-85D24.1, PLD1, PRAC2, SLAMF6P1, TACSTD2, MYOC, MYZAP, NOTCH3, VGLL1
